substantiates
Homo sapiens, Harmonizome dataset GeneRIF Biological Term Annotations

Set type: biological term
Association: gene-biological term associations from literature-supported statements describing functions of genes
Measurement: association by literature curation

Genes (8):
TRAK2, IL1RN, KIF5C, CERT1, IL1B, PTPRC, TNF, JAK2
